# inositol-1-diphosphate-2,3,4,5,6-pentakisphosphate diphosphatase activity

Organism: Aspergillus nidulans FGSC A4
Source: Gene Ontology annotations
Aspect: molecular function
Evidence codes: IEA electronic annotation

Catalysis of the reaction: 1-diphospho-1D-myo-inositol 2,3,4,5,6-pentakisphosphate + H2O = 1D-myo-inositol 1,2,3,4,5,6-hexakisphosphate + phosphate + 2 H+.

Genes annotated directly (2):
- ANIA_06251 (polyphosphatase DDP1): enables, IEA
- ANIA_05797 (inositol polyphosphate kinase VIP1): enables, IEA

Identifier: GO:0052843
Synonyms: inositol 1-diphosphate 2,3,4,5,6-pentakisphosphate 1-diphosphatase activity; inositol 1-pyrophosphate 2,3,4,5,6-pentakisphosphate 1-pyrophosphatase activity
Parent terms: is a inositol diphosphate pentakisphosphate diphosphatase activity
